GO0032835 glomerulus development
Mus musculus, miEAA, miRWalk GO mature

microRNAs (18):
mmu-miR-181a-5p, mmu-miR-30e-5p, mmu-miR-34c-5p, mmu-miR-149-5p, mmu-miR-324-3p, mmu-miR-210-3p, mmu-miR-15a-5p, mmu-miR-340-5p, mmu-miR-124-3p, mmu-miR-449a-5p, mmu-miR-181a-1-3p, mmu-miR-497a-5p, mmu-miR-297a-5p, mmu-miR-503-5p, mmu-miR-34a-5p, mmu-miR-195a-5p, mmu-miR-16-5p, mmu-miR-26a-5p
